Organism: Homo sapiens
Source: ChEA3 tissue library, muscle
Content: genes co-expressed with the factor in samples of this tissue

Co-expressed genes (300):
MCM7 RAD54L NCAPH FOXM1 RFC2 CDC7 ZWINT SP9 MCM4 MCM10 CDC25A NCAPG2 TICRR CDC6 MCM2 MCM6 NCAPD3 FANCA CDCA7 FANCI BLM CDCA5 GINS2 TIMELESS CDT1
DDX12P EME1 TROAP RNASEH2A E2F2 ASF1B RAD51AP1 NUP205 E2F6P4 CDC45 USP1 EXO1 HDAC1 RPS2 HEY1 RUMY4 RECQL4 PKMYT1 RRP1B RFC3 DTL DNMT1 ORC1 LIG1 MCIDAS
ESPL1 MIS18A AURKB RFC5 E2F1 HMGN2 DSCC1 SPAG5 RRM2 HASPIN RUMY2 DHFR DSN1 MAD2L1 NDC1 MCM3 TRIP13 CHAF1A LMNB1 FBXO5 PAICS GTSE1 FANCD2 TCOF1 DEPDC1B
KIF4A GINS1 SMC1A POLD1 RPL7A SMC4 NUSAP1 CDCA8 CENPU PLK1 TYMS TACC3 JPT2 ZIC5 PRC1 RBBP4 KIF2C RFC4 BIRC5 EZH2 TUBA1B CDK2 SMARCD1 YWHAE CSE1L
PLK4 RAC3 IPO9 UBE2C NUP188 NCAPG NASP PKN3 SCML2 TMPO NEMP1 KIF22 ILF3 ERCC6L CYP4F32P CHTF18 DNA2 NUF2 FIGNL1 NCAPD2 UBE2T TPX2 XRCC6 CDK1 HNRNPD
MSH2 CENPH RAD51 ZIC2 SNRPB PSAT1P1 TEDC2 KIF11 HNRNPA1 SSRP1 RNF138 RUMY1 PCNA RP11-746P2.3 CASP2 CCT4 RCC2 MNX1 FANCG PRDM13 DBF4 BARHL2 KHSRP FEN1 FBL
LBR CEP72 COCH SERBP1 KIFC1 POLA2 FOXG1 MTFR2 CAMKV NOLC1 DEPDC1 TTF2 HOXD13 CDC25C CKMT1B RBM11 POLE ANP32E KHDRBS1 MCM5 RFWD3 RASGEF1C HNRNPA3 KCNG3 CDC20
DARS2 PARP1 ARHGAP19 PLAC1 DLX4 PASK KIF18B SPDYC HELLS CENPO AGK PRIM1 SASS6 SUPT16H RP5-862P8.2 MDC1 NKX2-8 TRAIP BRCA1 XPO5 DONSON GMNN NEIL3 RP11-22B23.1 CAD
TP73 NUP160 GEMIN4 DHX33 HMGN1 CRYGD BUB3 GINS4 CSNK1E RADX NUCLEOLIN IRS4 KIF15 NKX2-4 PSRC1 RP6-24A23.6 ZWILCH TUBG1 MSH6 PMAIP1 TK1 FOXRED2 NKX2-1 RP11-599J14.2 MAGEA2
MAP7D2 BORA POLE2 RPS4X CENPM PRPSAP2 GLA GLO1 IQGAP3 RRM1 GSTM3P1 NUP85 HNRNPA2B1 DDX11 PPP1R8 AURKA RPSA CKMT1A CENPA RMI2 TTK PDX1 PTBP1 FOXC1 TOPBP1
UPF3B PIMREG CCNB1 GART SAPCD2 MAGEA2B TOP2A GPRIN1 ELAVL1 NMU SRSF2 PODXL2 ATAD2 SRSF7 HMX2 RPL4 STIL RAB39A SFTA3 ANP32B ILF2 DCLRE1A ATAD5 BUB1B CIP2A
LARGE2 RUMY3 DCLRE1B MYT1 POC1A GFI1 HDAC2 TCP1 POLQ NUP210 KPNB1 MELK EEF2 NKX2-2 CLSPN YTHDF2 FOXB1 BEX5 PTMA NKRF SMC2 CKAP2L NUP62CL MKI67 RPL5

Transcription factor: MYBL2 (MYB proto-oncogene like 2)
